Pathway: anandamide degradation
Species: Homo sapiens
Database: HumanCyc, ConsensusPathDB

Genes (2):
FAAH FAAH2
